hydrolethalus syndrome 2
Homo sapiens, Rat Genome Database disease ontology annotations

A hydrolethalus syndrome that has material basis in homozygous or compound heterozygous mutation in the KIF7 gene on chromosome 15q26.1.

Identifier: DOID:0111356
Synonyms: HLS2
Parent terms: is a hydrolethalus syndrome
Evidence codes: IAGP association of genotype and phenotype

Genes annotated directly (1):
- KIF7 (kinesin family member 7): IAGP from OMIM; IAGP from ClinVar PMID:16199547; IAGP from ClinVar PMID:19666503; 3 more
